nevoid basal cell carcinoma syndrome
Mus musculus, Rat Genome Database disease ontology annotations

A syndrome characterized by multiple early-onset basal cell carcinoma, multiple jaw keratocysts and skeletal abnormalities.

Identifier: DOID:2512
Synonyms: basal cell nevus syndrome; BCNS; fifth phacomatoses; fifth phacomatosis; Gorlin-Goltz syndrome; Gorlin syndrome
Parent terms: is a bone development disease; is a syndrome; is a Odontogenic Cysts; is a Multiple Abnormalities; is a Multiple Basal Cell Carcinoma
Child terms with annotated genes: nevoid basal cell carcinoma syndrome 1 (3); nevoid basal cell carcinoma syndrome 2 (1)
Evidence codes: IAGP association of genotype and phenotype; IMP mutant phenotype; ISO sequence orthology

Genes annotated directly (9):
- Gli1 (GLI-Kruppel family member GLI1): ISO PMID:15308259
- Gli2 (GLI-Kruppel family member GLI2): ISO from CTD PMID:16936257
- Ptch1 (patched 1): IAGP from MouseDO; IMP PMID:23897749; ISO from ClinVar PMID:10048928; 5 more
- Ptch2 (patched 2): ISO from ClinVar PMID:16199547
- Pth (parathyroid hormone): ISO from CTD PMID:24803734
- Shh (sonic hedgehog signaling molecule): IAGP from MouseDO; IMP PMID:9115210
- Smo (smoothened, frizzled class receptor): ISO PMID:15308259
- Sufu (SUFU negative regulator of hedgehog signaling): IAGP from MouseDO; ISO from ClinVar PMID:12068298
- Wbp1l (WW domain binding protein 1 like): ISO from ClinVar PMID:12068298
